Organism: Mus musculus
Source: Alliance of Genome Resources curated wild-type expression (part 3 of 5)
Aspect: anatomical structure

Genes expressed here, continued:
- Hnrnpab: (TS28, knock-in reporter) PMID:24194600
- Hnrnpc: (TS28, knock-in reporter) PMID:24194600
- Hnrnpdl: (TS22, RNA in situ) PMID:14681479
- Homer1: (TS22, RNA in situ) PMID:14681479
- Hook2 (hook microtubule tethering protein 2): (TS23, RNA in situ) PMID:21267068
- Hoxa2 (homeobox A2): (TS22, RNA in situ) PMID:14681479; (TS28, RT-PCR)
- Hoxa3: (TS28, RT-PCR)
- Hoxa5: (TS28, RT-PCR); (TS23, RNA in situ) PMID:21267068
- Hoxa7 (homeobox A7): (TS28, RT-PCR)
- Hoxb5: (TS28, RT-PCR)
- Hoxc4: (TS20, RNA in situ) PMID:1363091
- Hoxc6: (TS28, RT-PCR)
- Hoxc8: (TS28, RT-PCR)
- Hoxc9: (TS28, RT-PCR)
- Hoxd11 (homeobox D11): (TS22, RNA in situ) PMID:14681479
- Hoxd3: (TS25, RNA in situ) PMID:8710855
- Hoxd9: (TS28, RT-PCR)
- Hprt1: (TS22, RNA in situ) PMID:14681479; (TS23, RNA in situ) PMID:21267068
- Hras: (TS28, RT-PCR) PMID:28117393
- Hrnr: (TS28, northern) PMID:11572870
- Hs6st1: (TS22, RNA in situ) PMID:14681479
- Hsd11b1: (TS22, RNA in situ) PMID:14681479
- Hsd17b10: (TS22, RNA in situ) PMID:14681479
- Hsd17b12: (TS22, RNA in situ) PMID:14681479
- Hsd3b4: (TS22, RNA in situ) PMID:14681479
- Hsd3b8: (TS22, RNA in situ) PMID:14681479
- Hsd3b9: (TS22, RNA in situ) PMID:14681479
- Hsf1: (TS28, knock-in reporter) PMID:24194600
- Hsp90aa1: (TS24, immunohistochemistry) PMID:12136260
- Hspa1l: (TS28, RT-PCR)
- Hspa4l: (TS28, RT-PCR)
- Hspa5: (TS28, RT-PCR)
- Hspb1: (TS28, RT-PCR); (TS28, knock-in reporter) PMID:24194600
- Hspb2: (TS28, knock-in reporter) PMID:24194600
- Hspb7: (TS22, RNA in situ) PMID:14681479
- Hspb8: (TS22, RNA in situ) PMID:14681479
- Hspg2: (TS28, RT-PCR)
- Hsph1: (TS28, RT-PCR)
- Htr1d: (TS28, RT-PCR)
- Htr2a: (TS28, RT-PCR)
- Htr2b: (TS28, RT-PCR)
- Htr3a: (TS28, RT-PCR)
- Htr5a: (TS28, knock-in reporter); (TS28, RT-PCR)
- Htr7: (TS28, RT-PCR)
- Htra2: (TS28, knock-in reporter) PMID:24194600
- Iars1: (TS22, RNA in situ) PMID:14681479
- Iars2: (TS22, RNA in situ) PMID:14681479
- Icmt: (TS22, RNA in situ) PMID:14681479
- Id1: (TS28, RT-PCR)
- Ide: (TS22, RNA in situ) PMID:14681479; (TS23, RNA in situ) PMID:21267068
- Idh1: (TS22, RNA in situ) PMID:14681479
- Idh2: (TS28, RT-PCR); (TS22, RNA in situ) PMID:14681479
- Idh3a: (TS22, RNA in situ) PMID:14681479
- Idh3b (isocitrate dehydrogenase 3 (NAD+) beta): (TS22, RNA in situ) PMID:14681479
- Ier5l: (TS23, RNA in situ) PMID:21267068
- Ifi204: (TS28, knock-in reporter) PMID:24194600
- Ifi30 (interferon gamma inducible protein 30): (TS23, RNA in situ) PMID:21267068
- Ifit1: (TS22, RNA in situ) PMID:14681479
- Ifng: (TS28, knock-in reporter) PMID:24194600
- Ift22: (TS28, knock-in reporter) PMID:24194600
- Ift70a2: (TS28, knock-in reporter) PMID:24194600
- Ift74: (TS28, knock-in reporter) PMID:24194600
- Ift88: (TS28, knock-in reporter) PMID:24194600
- Igdcc4: (TS23, RNA in situ) PMID:21267068
- Igf1: (TS22, RNA in situ) PMID:14681479
- Igf1r (insulin-like growth factor I receptor): (TS28, RT-PCR)
- Igf2: (TS28, RT-PCR); (TS22, RNA in situ) PMID:14681479
- Igf2r: (TS28, RT-PCR)
- Igfbp7: (TS28, knock-in reporter) PMID:24194600; (TS28, RT-PCR)
- Igh-V7183: (TS28, RT-PCR)
- Igkc: (TS28, RT-PCR)
- Iigp1b: (TS23, RNA in situ) PMID:21267068
- Ikzf5: (TS28, knock-in reporter) PMID:24194600
- Il10rb: (TS22, RNA in situ) PMID:14681479
- Il18bp: (TS28, knock-in reporter) PMID:24194600
- Il1a: (TS28, knock-in reporter) PMID:24194600
- Il1r2: (TS28, knock-in reporter) PMID:24194600
- Il20rb: (TS28, knock-in reporter) PMID:24194600
- Il2rg: (TS28, RT-PCR)
- Il6ra: (TS28, knock-in reporter) PMID:24194600
- Il6st: (TS28, knock-in reporter) PMID:24194600
- Ilk: (TS28, knock-in reporter) PMID:24194600; (TS28, RT-PCR)
- Ilrun: (TS28, knock-in reporter) PMID:24194600
- Impa2: (TS22, RNA in situ) PMID:14681479
- Impdh2: (TS22, RNA in situ) PMID:14681479
- Inf2 (inverted formin, FH2 and WH2 domain containing): (TS28, knock-in reporter) PMID:24194600
- Ing2: (TS28, knock-in reporter) PMID:24194600
- Inmt: (TS22, RNA in situ) PMID:14681479
- Ino80d (INO80 complex subunit D): (TS28, knock-in reporter) PMID:24194600
- Inpp5e: (TS22, RNA in situ) PMID:14681479
- Inppl1: (TS22, RNA in situ) PMID:14681479
- Ints10: (TS28, knock-in reporter) PMID:24194600
- Ints12: (TS28, knock-in reporter) PMID:24194600
- Ip6k1: (TS22, RNA in situ) PMID:14681479
- Ip6k2: (TS22, RNA in situ) PMID:14681479
- Ipo8: (TS28, knock-in reporter) PMID:24194600
- Ipp: (TS28, knock-in reporter) PMID:24194600
- Ippk: (TS28, knock-in reporter) PMID:24194600
- Iqgap2: (TS23, RNA in situ) PMID:21267068
- Iqub: (TS28, knock-in reporter) PMID:24194600
- Irag1 (inositol 1,4,5-triphosphate receptor associated 1): (TS23, RNA in situ) PMID:21267068
- Irf6: (TS23, RNA in situ) PMID:21267068
- Irf9: (TS28, RT-PCR)
- Irgm1: (TS28, RT-PCR)
- Irs1: (TS28, RT-PCR)
- Isca1: (TS28, knock-in reporter) PMID:24194600
- Isl1: (TS23, knock-in reporter) PMID:23906961
- Islr2: (TS22, RNA in situ) PMID:14681479
- Ism1: (TS23, RNA in situ) PMID:21267068
- Itga2: (TS28, RT-PCR)
- Itga3 (integrin alpha 3): (TS23, RNA in situ) PMID:21267068; (TS28, RT-PCR); 1 more
- Itga4: (TS21, immunohistochemistry) PMID:7526952; (TS28, RT-PCR)
- Itga5: (TS28, RT-PCR); (TS23, RNA in situ) PMID:21267068
- Itga6: (TS28, RT-PCR)
- Itga7: (TS28, RT-PCR)
- Itga9: (TS28, immunohistochemistry) PMID:8601035; (TS25, immunohistochemistry) PMID:8601035; 1 more
- Itgae: (TS23, RNA in situ) PMID:21267068
- Itgam (integrin alpha M): (TS28, immunohistochemistry) PMID:23499552
- Itgb1: (TS28, RT-PCR); (TS23, RNA in situ) PMID:21267068
- Itgb2 (integrin beta 2): (TS28, RT-PCR)
- Itgb4: (TS23, RNA in situ) PMID:21267068; (TS28, RT-PCR)
- Itgb5: (TS28, RT-PCR)
- Itih5 (inter-alpha-trypsin inhibitor, heavy chain 5): (TS23, RNA in situ) PMID:21267068
- Itpa: (TS22, RNA in situ) PMID:14681479
- Itsn1: (TS22, RNA in situ) PMID:14681479
- Ivd: (TS22, RNA in situ) PMID:14681479
- Ivns1abp: (TS23, RNA in situ) PMID:21267068
- Jag2: (TS23, RNA in situ) PMID:21267068; (TS28, knock-in reporter) PMID:24194600
- Jak1: (TS28, RT-PCR)
- Jak2: (TS28, RT-PCR)
- Jak3: (TS28, RT-PCR)
- Jarid2: (TS22, RNA in situ) PMID:14681479
- Jmjd7 (jumonji domain containing 7): (TS22, RNA in situ) PMID:14681479
- Jtb: (TS28, knock-in reporter) PMID:24194600
- Jun: (TS28, RT-PCR); (TS22, RNA in situ) PMID:14681479
- Junb: (TS28, knock-in reporter) PMID:24194600
- Jund: (TS28, RT-PCR)
- Jup: (TS28, RT-PCR); (TS28, knock-in reporter) PMID:24194600
- Kars1: (TS22, RNA in situ) PMID:14681479
- Katnb1: (TS28, knock-in reporter) PMID:24194600
- Kcna1: (TS28, knock-in reporter) PMID:24194600
- Kcna5: (TS23, RNA in situ) PMID:21267068
- Kcnb1: (TS28, knock-in reporter) PMID:24194600
- Kcnc2: (TS28, knock-in reporter) PMID:24194600
- Kcne2: (TS22, RNA in situ) PMID:14681479
- Kcne3: (TS23, RNA in situ) PMID:21267068
- Kcng4: (TS28, knock-in reporter) PMID:24194600
- Kcnh1: (TS28, RT-PCR)
- Kcnj12 (potassium inwardly-rectifying channel, subfamily J, member 12): (TS28, RT-PCR)
- Kcnj2: (TS28, RT-PCR)
- Kcnj3: (TS28, RT-PCR)
- Kcnj4: (TS28, RT-PCR)
- Kcnk18: (TS28, knock-in reporter) PMID:24194600
- Kcnma1: (TS28, RT-PCR)
- Kctd15: (TS28, knock-in reporter) PMID:24194600
- Kdelr3 (KDEL (Lys-Asp-Glu-Leu) endoplasmic reticulum protein retention receptor 3): (TS23, RNA in situ) PMID:21267068
- Kdr: (TS28, RT-PCR)
- KF876689: (TS17, RNA in situ) PMID:24939938
- Kidins220: (TS28, RT-PCR) PMID:26083449
- Kif11: (TS22, RNA in situ) PMID:14681479
- Kif15: (TS22, RNA in situ) PMID:14681479
- Kif1b (kinesin family member 1B): (TS28, knock-in reporter) PMID:24194600
- Kif21a: (TS28, knock-in reporter) PMID:24194600
- Kif2c: (TS23, RNA in situ) PMID:21267068; (TS28, knock-in reporter) PMID:24194600
- Kif3c: (TS28, knock-in reporter) PMID:24194600
- Kif4: (TS22, RNA in situ) PMID:14681479
- Kif5b: (TS22, RNA in situ) PMID:14681479
- Kifc1: (TS22, RNA in situ) PMID:14681479
- Kifc3: (TS28, knock-in reporter) PMID:24194600
- Kifc5b: (TS22, RNA in situ) PMID:14681479
- Kiss1r: (TS28, knock-in reporter) PMID:24194600
- Kit: (TS28, western) PMID:28973166; (TS20, RNA in situ) PMID:1699718
- Kitl: (TS22, RNA in situ) PMID:14681479
- Klf14: (TS28, knock-in reporter) PMID:24194600
- Klf3: (TS28, RT-PCR)
- Klf4: (TS23, RNA in situ) PMID:21267068
- Klf5: (TS23, RNA in situ) PMID:21267068
- Klf7: (TS28, knock-in reporter) PMID:24194600
- Klf9: (TS28, knock-in reporter) PMID:24194600
- Klhdc2: (TS28, knock-in reporter) PMID:24194600
- Klhdc7a: (TS28, knock-in reporter) PMID:24194600
- Klhl10: (TS28, knock-in reporter) PMID:24194600
- Klhl5: (TS28, knock-in reporter) PMID:24194600
- Klk14 (kallikrein related-peptidase 14): (TS28, knock-in reporter) PMID:24194600
- Kmt2e: (TS22, RNA in situ) PMID:14681479
- Kntc1: (TS28, knock-in reporter) PMID:24194600
- Kpna1: (TS28, RT-PCR)
- Kpna2: (TS22, RNA in situ) PMID:14681479; (TS28, RT-PCR)
- Kras: (TS28, RT-PCR) PMID:28117393; (TS28, RT-PCR)
- Kremen1: (TS22, RNA in situ) PMID:14681479
- Krit1: (TS20, RNA in situ) PMID:12204286; (TS17, RNA in situ) PMID:12204286; 2 more
- Krr1: (TS23, RNA in situ) PMID:21267068
- Krt10: (TS23, RNA in situ) PMID:21267068
- Krt13: (TS23, RNA in situ) PMID:21267068
- Krt14: (TS28, knock-in reporter) PMID:24194600
- Krt15: (TS23, RNA in situ) PMID:21267068
- Krt16: (TS23, RNA in situ) PMID:21267068
- Krt17: (TS28, knock-in reporter) PMID:24194600
- Krt18: (TS23, RNA in situ) PMID:21267068
- Krt19: (TS23, RNA in situ) PMID:21267068
- Krt32: (TS23, RNA in situ) PMID:21267068
- Krt4: (TS23, RNA in situ) PMID:21267068
- Krt5: (TS28, knock-in reporter) PMID:24194600; (TS23, RNA in situ) PMID:21267068
- Krt7: (TS23, RNA in situ) PMID:21267068
- Krt8: (TS23, RNA in situ) PMID:21267068
- Krt9: (TS28, knock-in reporter) PMID:24194600
- Krtap17-1: (TS28, knock-in reporter) PMID:24194600
- Ksr1: (TS28, western) PMID:28973166
- Kyat1: (TS22, RNA in situ) PMID:14681479
- L1cam: (TS22, RNA in situ) PMID:14681479
- L2hgdh: (TS22, RNA in situ) PMID:14681479
- L3mbtl2: (TS28, northern) PMID:22770845
- Lama1: (TS19, immunohistochemistry) PMID:17676646
- Lama3: (TS17, RNA in situ) PMID:8081888; (TS28, RNA in situ) PMID:8081888; 3 more
- Lama4: (TS28, knock-in reporter) PMID:24194600
- Lama5: (TS28, knock-in reporter) PMID:24194600; (TS23, RNA in situ) PMID:21267068
- Lamb3: (TS17, RNA in situ) PMID:8081888; (TS28, RT-PCR); 3 more
- Lamc1: (TS22, RNA in situ) PMID:14681479
- Lamc2: (TS17, immunohistochemistry) PMID:8081888; (TS17, RNA in situ) PMID:8081888; 3 more
- Lamtor1 (late endosomal/lysosomal adaptor, MAPK and MTOR activator 1): (TS28, knock-in reporter) PMID:24194600
- Lancl1: (TS22, RNA in situ) PMID:14681479
- Lap3: (TS22, RNA in situ) PMID:14681479
- Laptm4a: (TS28, RT-PCR)
- Laptm5: (TS28, RT-PCR)
- Lcn10: (TS28, knock-in reporter) PMID:24194600
- Ldha: (TS22, RNA in situ) PMID:14681479
- Ldhc: (TS22, RNA in situ) PMID:14681479
- Lep (leptin): (TS28, RT-PCR)
- Lepr: (TS28, RT-PCR)
- Leprotl1: (TS28, knock-in reporter) PMID:24194600
- Lgals3: (TS23, RNA in situ) PMID:7655085; (TS28, knock-in reporter) PMID:24194600
- Lgals3bp: (TS28, RT-PCR)
- Lgi2 (leucine-rich repeat LGI family, member 2): (TS23, RNA in situ) PMID:21267068
- Lgi4: (TS28, knock-in reporter) PMID:24194600
- Lhb (luteinizing hormone beta): (TS28, RT-PCR)
- Lhx8: (TS22, RNA in situ) PMID:14681479
- Lig1: (TS22, RNA in situ) PMID:14681479
- Limk1: (TS28, RT-PCR)
- Lix1: (TS22, RNA in situ) PMID:14681479
- Llgl1 (LLGL1 scribble cell polarity complex component): (TS22, RNA in situ) PMID:14681479
- Llgl2: (TS28, knock-in reporter) PMID:24194600; (TS23, RNA in situ) PMID:21267068
- Lmnb1: (TS28, RT-PCR)
- Lmod1: (TS23, RNA in situ) PMID:21267068
- Loricrin: (TS28, knock-in reporter) PMID:24194600
- Lox: (TS22, RNA in situ) PMID:14681479
- Lpar1: (TS28, knock-in reporter) PMID:24194600; (TS28, RT-PCR)
- Lpar6: (TS28, knock-in reporter) PMID:24194600
- Lpin3: (TS28, knock-in reporter) PMID:24194600
- Lpl: (TS22, RNA in situ) PMID:14681479
- Lpp: (TS28, knock-in reporter) PMID:24194600
- Lrat: (TS28, knock-in reporter) PMID:24194600
- Lrch1: (TS28, knock-in reporter) PMID:24194600
- Lrfn2: (TS28, knock-in reporter) PMID:24194600
- Lrfn3: (TS28, knock-in reporter) PMID:24194600; (TS17, RNA in situ) PMID:18848646
- Lrig1: (TS22, RNA in situ) PMID:14681479
- Lrp1: (TS28, knock-in reporter) PMID:24194600
- Lrp5: (TS22, RNA in situ) PMID:14681479
- Lrp6: (TS22, RNA in situ) PMID:14681479
- Lrrc3: (TS22, RNA in situ) PMID:14681479
- Lrrc49: (TS28, knock-in reporter) PMID:24194600
- Lrrc8a: (TS28, knock-in reporter) PMID:24194600
- Lrrcc1: (TS28, knock-in reporter) PMID:24194600
- Lrrfip1: (TS28, knock-in reporter) PMID:24194600
- Lrrk1: (TS28, knock-in reporter) PMID:24194600
- Lrrtm3: (TS28, knock-in reporter) PMID:24194600
- Lsamp (limbic system-associated membrane protein): (TS22, RNA in situ) PMID:14681479
- Lsm5: (TS23, RNA in situ) PMID:21267068
- Lsp1: (TS21, RNA in situ) PMID:7706408; (TS23, RNA in situ) PMID:21267068; 2 more
- Lsr: (TS23, RNA in situ) PMID:21267068
- Lss: (TS22, RNA in situ) PMID:14681479
- Lta (lymphotoxin A): (TS28, knock-in reporter) PMID:24194600
- Lta4h: (TS22, RNA in situ) PMID:14681479
- Ltbr: (TS28, RT-PCR)
- Lum (lumican): (TS28, knock-in reporter) PMID:24194600
- Luzp1: (TS23, RNA in situ) PMID:21267068
- Lyn (Lyn proto-oncogene, Src family tyrosine kinase): (TS28, RT-PCR)
- Lypd3: (TS28, knock-in reporter) PMID:24194600; (TS28, western) PMID:21339181
- Lypd6: (TS28, knock-in reporter) PMID:24194600
- Lypd6b: (TS28, knock-in reporter) PMID:24194600
- Lypla1: (TS28, knock-in reporter) PMID:24194600
- Lypla2: (TS22, RNA in situ) PMID:14681479
- Lztr1 (leucine-zipper-like transcriptional regulator, 1): (TS22, RNA in situ) PMID:14681479
- Macf1: (TS23, RNA in situ) PMID:21267068
- Macir: (TS28, knock-in reporter) PMID:24194600
- Macrod2: (TS28, RT-PCR) PMID:30619475
- Macroh2a1: (TS22, RNA in situ) PMID:14681479
- Mafb: (TS22, RNA in situ) PMID:14681479
- Mag: (TS28, RT-PCR)
- Man1a: (TS22, RNA in situ) PMID:14681479
- Man1a2: (TS22, RNA in situ) PMID:14681479
- Man2b1: (TS22, RNA in situ) PMID:14681479
- Manba (mannosidase, beta A, lysosomal): (TS22, RNA in situ) PMID:14681479
- Mansc1: (TS22, RNA in situ) PMID:14681479
- Maob: (TS26, RNA in situ) PMID:12900932
- Map2k3: (TS22, RNA in situ) PMID:14681479
- Map2k4: (TS22, RNA in situ) PMID:14681479
- Map2k6: (TS28, RT-PCR)
- Map3k1 (mitogen-activated protein kinase kinase kinase 1): (TS28, RT-PCR)
- Map3k2: (TS22, RNA in situ) PMID:14681479
- Map3k7: (TS28, knock-in reporter) PMID:24194600
- Map3k8: (TS28, knock-in reporter) PMID:24194600
- Map4k2: (TS28, RT-PCR)
- Map4k3: (TS22, RNA in situ) PMID:14681479
- Map7: (TS24, RNA in situ) PMID:9745708; (TS26, RNA in situ) PMID:9745708
- Mapk1: (TS28, western) PMID:28973166; (TS22, RNA in situ) PMID:14681479; 1 more
- Mapk14: (TS28, western) PMID:28973166
- Mapk3: (TS28, RT-PCR); (TS28, western) PMID:28973166
- Mapk6: (TS22, RNA in situ) PMID:14681479
- Mapk8ip2: (TS22, RNA in situ) PMID:14681479
- Mapkapk2: (TS28, knock-in reporter) PMID:24194600
- Mapkapk3 (mitogen-activated protein kinase-activated protein kinase 3): (TS23, RNA in situ) PMID:21267068
- Mapkbp1: (TS22, RNA in situ) PMID:14681479; (TS28, knock-in reporter) PMID:24194600
- Mapre1: (TS28, RT-PCR)
- Marchf3: (TS28, knock-in reporter) PMID:24194600
- Marcksl1: (TS22, RNA in situ) PMID:14681479
- Mars1: (TS22, RNA in situ) PMID:14681479
- Mars2: (TS28, knock-in reporter) PMID:24194600
- Marveld2: (TS28, knock-in reporter) PMID:24194600
- Marveld3: (TS23, RNA in situ) PMID:21267068
- Mast3: (TS28, knock-in reporter) PMID:24194600
- Mat2a: (TS28, knock-in reporter) PMID:24194600
- Matn4: (TS28, immunohistochemistry) PMID:11279097
- Mau2: (TS22, RNA in situ) PMID:14681479
- Mbd6: (TS28, knock-in reporter) PMID:24194600
- Mbnl2: (TS23, RNA in situ) PMID:21267068
- Mboat1: (TS22, RNA in situ) PMID:14681479; (TS23, RNA in situ) PMID:21267068
- Mbp: (TS23, RNA in situ) PMID:21267068
- Mc1r: (TS28, knock-in reporter) PMID:24194600
- Mcam: (TS28, knock-in reporter) PMID:24194600
- Mccc1 (methylcrotonoyl-Coenzyme A carboxylase 1 (alpha)): (TS22, RNA in situ) PMID:14681479
- Mcl1: (TS28, RT-PCR)
- Mcm5: (TS22, RNA in situ) PMID:14681479
- Mcm7: (TS28, RT-PCR); (TS22, RNA in situ) PMID:14681479
- Mcrs1: (TS28, knock-in reporter) PMID:24194600
- Mdh1: (TS22, RNA in situ) PMID:14681479
- Mdh2: (TS22, RNA in situ) PMID:14681479
- Mdk: (TS24, immunohistochemistry) PMID:7867507; (TS22, RNA in situ) PMID:14681479
- Mdm2: (TS22, RNA in situ) PMID:9651526; (TS28, RT-PCR)
- Mdp1: (TS28, knock-in reporter) PMID:24194600
- Me3: (TS22, RNA in situ) PMID:14681479
- Mea1: (TS28, RT-PCR)
- Mecom: (TS22, RNA in situ) PMID:14681479
- Mecp2: (TS22, RNA in situ) PMID:14681479
- Med11: (TS28, knock-in reporter) PMID:24194600
- Med14: (TS22, RNA in situ) PMID:14681479; (TS23, RNA in situ) PMID:21267068
- Meis1: (TS28, knock-in reporter) PMID:24194600
- Meis2: (TS22, RNA in situ) PMID:14681479
- Meis3: (TS28, knock-in reporter) PMID:24194600
- Melk: (TS22, RNA in situ) PMID:14681479
- Memo1: (TS22, RNA in situ) PMID:14681479
- Meox2: (TS23, RNA in situ) PMID:21267068
- Mettl16: (TS28, knock-in reporter) PMID:24194600
- Mettl2: (TS22, RNA in situ) PMID:14681479
- Mettl28: (TS28, knock-in reporter) PMID:24194600
- Mfap5: (TS23, RNA in situ) PMID:21267068
- Mfge8: (TS23, RNA in situ) PMID:21267068
- Mfng: (TS23, RNA in situ) PMID:21267068
- Mfsd2a: (TS28, knock-in reporter) PMID:24194600
- Mfsd8 (major facilitator superfamily domain containing 8): (TS28, knock-in reporter) PMID:24194600
- Mgat4a: (TS22, RNA in situ) PMID:14681479
- Mgat5: (TS22, RNA in situ) PMID:14681479
- Mgll: (TS22, RNA in situ) PMID:14681479; (TS23, RNA in situ) PMID:21267068
- Mgst1: (TS22, RNA in situ) PMID:14681479; (TS23, RNA in situ) PMID:21267068
- Mgst3: (TS22, RNA in situ) PMID:14681479
- Micos13: (TS28, knock-in reporter) PMID:24194600
- Mid1: (TS24, RNA in situ) PMID:9467009
- Mid1ip1: (TS28, knock-in reporter) PMID:24194600
- Mid2: (TS22, RNA in situ) PMID:14681479
- Mif: (TS22, RNA in situ) PMID:14681479
- Mims2: (TS28, knock-in reporter) PMID:24194600
- Mindy2: (TS23, RNA in situ) PMID:21267068
- Mir143: (TS23, RNA in situ) PMID:21267068
- Mir145a: (TS23, RNA in situ) PMID:21267068
- Mir204: (TS23, RNA in situ) PMID:21267068
- Mir205: (TS26, knock-in reporter) PMID:24116130
- Mitf: (TS28, RT-PCR)
- Mki67: (TS22, RNA in situ) PMID:14681479; (TS21, immunohistochemistry) PMID:20807801; 1 more
- Mlc1 (megalencephalic leukoencephalopathy with subcortical cysts 1 homolog (human)): (TS28, knock-in reporter) PMID:24194600
- Mlx: (TS28, knock-in reporter) PMID:24194600
- Mmachc: (TS19, RNA in situ) PMID:21536470
- Mmd: (TS23, RNA in situ) PMID:21267068
- Mme: (TS28, RT-PCR)
- Mmp15: (TS22, RNA in situ) PMID:14681479
- Mmp16: (TS28, knock-in reporter) PMID:24194600
- Mmp17: (TS28, knock-in reporter)
- Mmp9: (TS23, RNA in situ) PMID:8563023
- Mnat1: (TS28, RT-PCR)
- Mns1: (TS28, RT-PCR)
- Mob2: (TS28, knock-in reporter) PMID:24194600
- Morc1: (TS23, RNA in situ) PMID:21267068
- Mphosph10: (TS23, RNA in situ) PMID:21267068
- Mpv17l2: (TS28, knock-in reporter) PMID:24194600
- Mpzl1: (TS28, knock-in reporter) PMID:24194600
- Mrm3: (TS28, knock-in reporter) PMID:24194600
- Mrpl18: (TS28, knock-in reporter) PMID:24194600
- Mrpl22: (TS28, knock-in reporter) PMID:24194600
- Mrpl24 (mitochondrial ribosomal protein L24): (TS23, RNA in situ) PMID:21267068
- Mrpl47: (TS28, knock-in reporter) PMID:24194600
- Mrpl51: (TS28, knock-in reporter) PMID:24194600
- Mrpl58: (TS28, knock-in reporter) PMID:24194600
- Mrps25: (TS28, knock-in reporter) PMID:24194600
- Ms4a1: (TS28, RT-PCR)
- Msantd1: (TS28, knock-in reporter) PMID:24194600
- mt-Nd3: (TS28, RT-PCR)
- Mt1: (TS23, RNA in situ) PMID:21267068
- Mt2: (TS23, RNA in situ) PMID:21267068
- Mtcl3 (MTCL family member 3): (TS22, RNA in situ) PMID:14681479
- Mtcp1: (TS28, RT-PCR)
- Mtf1: (TS28, knock-in reporter) PMID:24194600
- Mtf2: (TS22, RNA in situ) PMID:14681479
- Mthfd1: (TS23, RNA in situ) PMID:21267068; (TS22, RNA in situ) PMID:14681479
- Mthfd2: (TS22, RNA in situ) PMID:14681479
- Mthfs: (TS22, RNA in situ) PMID:14681479
- Mthfsl: (TS22, RNA in situ) PMID:14681479
- Mtln: (TS23, RNA in situ) PMID:21267068
- Mtmr3: (TS22, RNA in situ) PMID:14681479; (TS28, knock-in reporter) PMID:24194600
- Mtpn: (TS22, RNA in situ) PMID:14681479
- Mtx1: (TS23, RNA in situ) PMID:21267068
- Mupc: (TS22, RNA in situ) PMID:14681479
- Myb: (TS22, RNA in situ) PMID:14681479
- Mybbp1a (MYB binding protein (P160) 1a): (TS22, RNA in situ) PMID:14681479
- Mycl: (TS23, RNA in situ) PMID:21267068
- Myf5: (TS28, RT-PCR)
- Myf6: (TS28, RNA in situ) PMID:10974667
- Myh1: (TS28, knock-in reporter) PMID:24194600
- Myh11: (TS28, RT-PCR) PMID:28973166; (TS28, RT-PCR); 1 more
- Myh2 (myosin, heavy polypeptide 2, skeletal muscle, adult): (TS28, RT-PCR) PMID:28973166
- Myl4 (myosin, light polypeptide 4): (TS28, RT-PCR)
- Myl6: (TS28, RT-PCR)
- Myl9: (TS23, RNA in situ) PMID:21267068
- Mylip: (TS22, RNA in situ) PMID:14681479; (TS28, knock-in reporter) PMID:24194600
- Myo5c: (TS23, RNA in situ) PMID:21267068
- Myocd: (TS23, RNA in situ) PMID:11439182; (TS22, RNA in situ) PMID:12640126; 2 more
- Myod1: (TS27, RNA in situ) PMID:10974667; (TS28, RNA in situ) PMID:10974667; 1 more
- Myog (myogenin): (TS28, RNA in situ) PMID:10974667; (TS28, RT-PCR) PMID:28973166
- Myom1: (TS22, RNA in situ) PMID:14681479
- Myorg: (TS28, knock-in reporter) PMID:24194600
- Myoz2: (TS23, RNA in situ) PMID:21267068
- Myrip: (TS28, knock-in reporter) PMID:24194600
- N4bp3 (NEDD4 binding protein 3): (TS28, knock-in reporter) PMID:24194600
- Naaladl2: (TS23, RNA in situ) PMID:21267068
- Nampt: (TS28, knock-in reporter) PMID:24194600
- Nars1: (TS22, RNA in situ) PMID:14681479
- Nat8f5: (TS28, knock-in reporter) PMID:24194600
- Naxe: (TS28, knock-in reporter) PMID:24194600
- Nbl1: (TS23, RNA in situ) PMID:21267068
- Nbr1: (TS28, knock-in reporter) PMID:24194600
- Ncald: (TS28, knock-in reporter) PMID:24194600
- Ncbp3: (TS28, knock-in reporter) PMID:24194600
- Nck1: (TS28, knock-in reporter) PMID:24194600
- Ncoa1: (TS28, knock-in reporter) PMID:24194600
- Ncoa3 (nuclear receptor coactivator 3): (TS28, knock-in reporter) PMID:24194600
- Ncoa5: (TS28, knock-in reporter) PMID:24194600
- Ncoa6: (TS22, RNA in situ) PMID:14681479
- Ncor1: (TS22, RNA in situ) PMID:14681479
- Ndn: (TS23, RNA in situ) PMID:21267068; (TS22, RNA in situ) PMID:14681479
- Ndrg1: (TS28, knock-in reporter) PMID:24194600
- Ndrg2: (TS22, RNA in situ) PMID:14681479; (TS28, immunohistochemistry) PMID:16520977
- Ndrg4: (TS28, knock-in reporter) PMID:24194600
- Ndufa10: (TS22, RNA in situ) PMID:14681479
- Ndufa12: (TS22, RNA in situ) PMID:14681479
- Ndufa7: (TS22, RNA in situ) PMID:14681479
- Ndufa9: (TS22, RNA in situ) PMID:14681479
- Ndufb10: (TS22, RNA in situ) PMID:14681479
- Ndufb7: (TS22, RNA in situ) PMID:14681479
- Ndufc2 (NADH:ubiquinone oxidoreductase subunit C2): (TS28, knock-in reporter) PMID:24194600
- Ndufs1: (TS22, RNA in situ) PMID:14681479
- Ndufs2: (TS22, RNA in situ) PMID:14681479
- Ndufs3: (TS22, RNA in situ) PMID:14681479
- Ndufs4: (TS22, RNA in situ) PMID:14681479
- Ndufv1 (NADH:ubiquinone oxidoreductase core subunit V1): (TS28, knock-in reporter) PMID:24194600
- Neat1: (TS28, RNA in situ) PMID:21444682
- Nedd4: (TS28, knock-in reporter) PMID:24194600
- Nedd4l: (TS23, RNA in situ) PMID:21267068
- Nefh: (TS28, RT-PCR)
- Nefl: (TS28, RT-PCR); (TS23, RNA in situ) PMID:21267068
- Negr1: (TS22, RNA in situ) PMID:14681479
- Nek2: (TS28, knock-in reporter) PMID:24194600
- Nek6 (NIMA (never in mitosis gene a)-related expressed kinase 6): (TS22, RNA in situ) PMID:14681479
- Nek7: (TS22, RNA in situ) PMID:14681479; (TS28, knock-in reporter) PMID:24194600
- Nemf: (TS28, knock-in reporter) PMID:24194600
- Nf1: (TS28, RT-PCR)
- Nfat5: (TS28, knock-in reporter) PMID:24194600
- Nfe2l2: (TS22, RNA in situ) PMID:14681479
- Nfia: (TS22, RNA in situ) PMID:14681479
- Nfil3: (TS28, knock-in reporter) PMID:24194600
- Nfix (nuclear factor I/X): (TS22, RNA in situ) PMID:14681479
- Nfkb1: (TS22, RNA in situ) PMID:14681479
- Nfrkb: (TS22, RNA in situ) PMID:14681479
- Nfs1: (TS22, RNA in situ) PMID:14681479
- Ngf: (TS28, RT-PCR) PMID:28973166; (TS28, RT-PCR)
- Ngfr: (TS22, RNA in situ) PMID:14681479
- Nhlh2: (TS28, knock-in reporter) PMID:24194600
- Nid1: (TS28, RT-PCR)
- Nin: (TS28, knock-in reporter) PMID:24194600
- Nipal3: (TS23, RNA in situ) PMID:21267068
- Nisch: (TS28, knock-in reporter) PMID:24194600
- Nkg7: (TS28, knock-in reporter) PMID:24194600
- Nkx2-4: (TS22, RNA in situ) PMID:14681479
- Nkx2-5: (TS28, RT-PCR) PMID:9895330
- Nmb: (TS28, knock-in reporter) PMID:24194600
- Nme1: (TS22, RNA in situ) PMID:14681479
- Nme2 (NME/NM23 nucleoside diphosphate kinase 2): (TS22, RNA in situ) PMID:14681479
- Nme6 (NME/NM23 nucleoside diphosphate kinase 6): (TS22, RNA in situ) PMID:14681479; (TS28, knock-in reporter) PMID:24194600
- Nme7: (TS22, RNA in situ) PMID:14681479
- Nmnat3: (TS22, RNA in situ) PMID:14681479
- Nmur1: (TS28, knock-in reporter) PMID:24194600
- Nnat: (TS28, northern) PMID:7556909; (TS23, RNA in situ) PMID:21267068
- Nnt: (TS22, RNA in situ) PMID:14681479; (TS23, RNA in situ) PMID:21267068
- Nop10: (TS28, knock-in reporter) PMID:24194600
- Nop14: (TS23, RNA in situ) PMID:21267068
- Nos1: (TS20, immunohistochemistry) PMID:9303529; (TS24, immunohistochemistry) PMID:9303529; 9 more
- Nos2: (TS28, RT-PCR)
- Nos3: (TS28, RT-PCR)
- Notch1: (TS28, RT-PCR); (TS28, knock-in reporter) PMID:24194600
- Notch2 (notch 2): (TS28, RT-PCR)
- Notch3: (TS28, knock-in reporter) PMID:24194600; (TS28, RT-PCR); 1 more
- Notch4: (TS28, RT-PCR)
- Npepps: (TS22, RNA in situ) PMID:14681479
- Npnt: (TS21, immunohistochemistry) PMID:11470831
- Npr3: (TS28, knock-in reporter) PMID:24194600
- Nptn: (TS28, knock-in reporter) PMID:24194600
- Nr1d1: (TS28, knock-in reporter) PMID:24194600
- Nr1d2: (TS22, RNA in situ) PMID:14681479
- Nr1h3: (TS28, knock-in reporter) PMID:24194600
- Nr2c2 (nuclear receptor subfamily 2, group C, member 2): (TS28, RT-PCR)
- Nr2f1 (nuclear receptor subfamily 2, group F, member 1): (TS20, RNA in situ) PMID:7708064; (TS28, knock-in reporter) PMID:24194600
- Nr2f2: (TS23, RNA in situ) PMID:21267068; (TS23, RNA in situ) PMID:7626501; 2 more
- Nr2f6: (TS22, RNA in situ) PMID:14681479
- Nr3c1: (TS28, RT-PCR) PMID:30698747
- Nras: (TS28, RT-PCR) PMID:28117393; (TS28, knock-in reporter) PMID:24194600
- Nrcam: (TS22, RNA in situ) PMID:14681479
- Nrip1: (TS22, RNA in situ) PMID:14681479
- Nrk: (TS22, RNA in situ) PMID:14681479
- Nrp1 (neuropilin 1): (TS20, RNA in situ) PMID:8575331
- Nrp2: (TS21, RNA in situ) PMID:11442635
- Nrtn (neurturin): (TS22, RNA in situ) PMID:14681479
- Nsd3: (TS28, knock-in reporter) PMID:24194600
- Nsun5: (TS28, knock-in reporter) PMID:24194600
- Nt5c: (TS28, knock-in reporter) PMID:24194600
- Nt5c2: (TS22, RNA in situ) PMID:14681479
- Nt5c3: (TS22, RNA in situ) PMID:14681479
- Nt5e: (TS28, RT-PCR)
- Ntan1: (TS22, RNA in situ) PMID:14681479; (TS28, RT-PCR)
- Ntaq1: (TS28, knock-in reporter) PMID:24194600
- Ntf3: (TS22, RNA in situ) PMID:14681479
- Ntn1: (TS20, knock-in reporter) PMID:40578544; (TS23, RNA in situ) PMID:21267068; 3 more
- Ntrk3: (TS22, RNA in situ) PMID:14681479
- Nub1: (TS28, knock-in reporter) PMID:24194600
- Nudt14: (TS28, knock-in reporter) PMID:24194600
- Nudt21: (TS22, RNA in situ) PMID:14681479
- Nudt5: (TS22, RNA in situ) PMID:14681479
- Nuf2: (TS22, RNA in situ) PMID:14681479
- Nup37: (TS28, knock-in reporter) PMID:24194600
- Nup62: (TS28, knock-in reporter) PMID:24194600
- Nusap1: (TS21, immunohistochemistry) PMID:20807801
- Nxn: (TS28, knock-in reporter) PMID:24194600
- Oas1g: (TS28, knock-in reporter) PMID:24194600
- Oat: (TS22, RNA in situ) PMID:14681479
- Oaz1: (TS28, RT-PCR)
- Ocln: (TS28, RT-PCR); (TS22, RNA in situ) PMID:14681479

Structure: esophagus
Identifier: EMAPA:16833
Parent terms: part of gut; part of foregut
Child terms with annotated genes: esophagus mesenchyme (45); esophagus epithelium (212); esophagus mesentery (8); esophagus vascular element (1); esophagus lumen (4); esophagus mucosa (217); esophagus muscularis (24); esophagus wall (3)
